GO term: mast cell activation
Species: Canis lupus familiaris
Database: Gene Ontology annotations
Description: The change in morphology and behavior of a mast cell resulting from exposure to a cytokine, chemokine, soluble factor, or to (at least in mammals) an antigen which the mast cell has specifically bound via IgE bound to Fc-epsilonRI receptors.
Identifier: GO:0045576
Parent terms: is a myeloid leukocyte activation
Child terms with annotated genes: mast cell activation involved in immune response (10)
Aspect: biological process
Evidence codes: IBA biological aspect of ancestor; IEA electronic annotation

Genes annotated directly (2):
- LCP2 (lymphocyte cytosolic protein 2): involved in, IBA
- RHOH (ras homolog family member H): involved in, IEA

Further genes annotated to more specific terms (10):
SCN11A, GPR15LG, KIT, SNAP23, RAB44, GNAQ, GNAI1, GRP, NR4A3, SLC18A2
